# autosomal dominant primary microcephaly 26

Organism: Rattus norvegicus
Source: Rat Genome Database disease ontology annotations
Evidence codes: ISO sequence orthology

A primary microcephaly that is characterized by progressive microcephaly beginning at birth and associated with global developmental delay with variably impaired intellectual development and that has material basis in heterozygous mutation in the LMNB1 gene on chromosome 5q23.

Genes annotated directly (1):
- Lmnb1 (lamin B1): ISO from OMIM; ISO from ClinVar PMID:25741868

Identifier: DOID:0051037
Synonyms: LMNB1-RELATED PRIMARY MICROCEPHALY; MCPH26; MICROCEPHALY 26, PRIMARY, AUTOSOMAL DOMINANT; primary autosomal dominant microcephaly 26
Parent terms: is a autosomal dominant primary microcephaly
